Organism: Homo sapiens
Source: ChEA3 tissue library, urinary
Content: genes co-expressed with the factor in samples of this tissue

Co-expressed genes (300):
SP9, GBX1, CDT1, CDC25A, LBX1, GATA4, DLX2, CDX2, DLX4, EN2, ZNF689, BARHL2, BRSK2, NPAS1, CERS1, PITX3, ZNF768, RNF40, RAC3, HOXD13, NT5C3B, DPYSL5, FZD9, MDC1, NEUROG2,
PDXP, SLAIN1, NKX3-2, DIRAS1, DHFR, JPH3, FOXG1, GEMIN4, BCOR, DHX30, TCOF1, MCM2, PARP1, CDC45, SMOC1, ENTREP3, DEAF1, MAZ, VAX2, MRPL37, IGF2BP1, LINC02693, POU4F1, EXO1, UBE2O,
CKB, NKRF, MPP2, SETD1A, TRAP1, ISL2, REEP2, POLA2, NCAPD3, GRK6, RPS2, DPF1, YDJC, SENP3, LHX2, CHAF1A, KHSRP, SNCB, PUSL1, SNAP47, RFC2, MCM7, WNT10B, RPA2, C1QBP,
SSRP1, UBE2S, SPINK2, MYBL2, UTF1, RFC5, SLC35F1, USP39, NABP2, DLX1, PRMT5, MCM10, KCNC1, PRRT4, SYT3, FARSA, PRR14, NKX2-8, HAND1, RNASEH2A, HDHD5, FOXRED2, NME4, COPS3, NAA10,
HROB, PFAS, ESPL1, RIMS4, TARS2, GNAZ, BIRC5, NOC2L, FOXB1, TAF5, POLD1, ARHGDIG, ADAM11, CRYGD, MTHFD1, XRCC3, PELP1, MLST8, HTR6, DNAAF5, CSNK1E, NUP205, RAD54L, INTS14, TIPIN,
MPI, ALKAL1, ARRB2, FEN1, NCAPH, SNRPB, TEDC2, KRTAP19-1, MYBBP1A, MCM6, EFTUD2, RPRML, ABT1, RCC1, DTL, CBX2, CCT7, NUP133, GTPBP3, CILP2, SCML2, EDC3, GLO1, GATA6, MCM3,
POLR3A, FBL, AMOT, NPTX1, HEY1, CDC7, HIRIP3, MRPL12, DCLRE1B, C9orf40, ALX4, RADIL, PTF1A, RADX, DNAAF3, PRC1, PPP5C, NPPC, PRPF8, TRIM9, ORC1, BYSL, DHX37, VGLL2, RP11-251G23.2,
PCGF6, HASPIN, PLK1, CENPV, POP7, CDC6, YARS1, ESS2, NOLC1, C19orf81, CFAP119, RANBP1, BLM, XRCC6, BCORL1, TAF5L, AGBL5, JMJD4, NLE1, HMX1, CSPG5, UBL7, DARS2, MCM4, AGK,
TICRR, URAD, PAX3, PKMYT1, TOP3A, TOMM40, MRPS34, RDM1, SNRPA, ENTR1, MRM3, AARS2, PA2G4, ATF4, PRCC, ELK1, AURKB, ADISSP, CDCA5, CDK16, RRM1, CCT3, TIMM17B, MAPK8IP2, GTF3C1,
MATK, SIX1, LRFN1, USP1, NOP14, NME1, NOP2, TAB1, GLA, ELOVL4, RRP7A, MCMBP, KATNB1, CTPS1, EPOP, NVL, ATAD3A, KIF7, POLR3H, TUBG1, LIN9, BORA, HIRA, ZNF503, PAGR1,
MCM5, LHX8, PKN3, GMNN, MIF, ZNF473, TEX36, NCAPD2, RACK1, HMX3, NALF2, IPO4, TIGD3, THAP7, CA5BP1, ABCF2, DNMT1, RPS2P55, GINS2, NHP2, HPRT1, CCDC140, DAXX, FRAT2, KPNB1,
HIC2, PPP4C, BCRP7, E2F1, DMRTA2, EEF2, KCNB2, DCTPP1, DRG1, TP73, EPHA8, CSK, PDCD2, UBE2M, WRAP73, LRWD1, ALYREF, PHGDH, KATNA1, SMC1A, EIF3I, DCLRE1A, ZWINT, TBX1, SAAL1

Transcription factor: NKX2-5 (NK2 homeobox 5)
